# olfactory lobe

Organism: Homo sapiens
Source: Harmonizome dataset TISSUES Experimental Tissue Protein Expression Evidence Scores
Set type: tissue
Association: protein-tissue associations by integrating evidence from experimental studies
Measurement: association by data aggregation

An anterior projection of each cerebral hemisphere that is continuous anteriorly with the olfactory nerve; A term applied to the olfactory apparatus on the lower surface of the frontal lobe of the brain. It consists of the olfactory bulb, tract, and trigone. (BRENDA Tissue and Enzyme Source Ontology, BTO_0001362)

Genes (73):
- APOD (apolipoprotein D)
- TPT1 (tumor protein, translationally-controlled 1)
- RPS15 (ribosomal protein S15)
- RPS16 (ribosomal protein S16)
- RPS11 (ribosomal protein S11)
- RPS13 (ribosomal protein S13)
- RPL36A (ribosomal protein L36a)
- NDRG1 (N-myc downstream regulated 1)
- CRYAB (crystallin alpha B)
- RPL41 (ribosomal protein L41)
- RPS15A (ribosomal protein S15a)
- CLU (clusterin)
- NUP210L (nucleoporin 210 like)
- RPLP1 (ribosomal protein lateral stalk subunit P1)
- GFAP (glial fibrillary acidic protein)
- RPL27A (ribosomal protein L27a)
- RPL30 (ribosomal protein L30)
- RPS18 (ribosomal protein S18)
- EIF4A2 (eukaryotic translation initiation factor 4A2)
- VIM (vimentin)
- CNP (2',3'-cyclic nucleotide 3' phosphodiesterase)
- DUSP1 (dual specificity phosphatase 1)
- RPL27 (ribosomal protein L27)
- RPS6 (ribosomal protein S6)
- USP48 (ubiquitin specific peptidase 48)
- HSPA5 (heat shock protein family A (Hsp70) member 5)
- HSP90AA1 (heat shock protein 90 alpha family class A member 1)
- RPS27A (ribosomal protein S27a)
- GPM6B (glycoprotein M6B)
- PMP22 (peripheral myelin protein 22)
- NFKBIA (NFKB inhibitor alpha)
- S100B (S100 calcium binding protein B)
- SPARCL1 (SPARC like 1)
- PLEKHA7 (pleckstrin homology domain containing A7)
- TMSB4XP8 (TMSB4X pseudogene 8)
- MAL (mal, T cell differentiation protein (MAL blood group))
- RPL32 (ribosomal protein L32)
- RPL34 (ribosomal protein L34)
- FTH1 (ferritin heavy chain 1)
- HSPA1A (heat shock protein family A (Hsp70) member 1A)
- RPL9 (ribosomal protein L9)
- MBP (myelin basic protein)
- TMSB4X (thymosin beta 4 X-linked)
- RPS29 (ribosomal protein S29)
- RPS28 (ribosomal protein S28)
- RPS23 (ribosomal protein S23)
- RPS25 (ribosomal protein S25)
- RPS24 (ribosomal protein S24)
- SOD1 (superoxide dismutase 1)
- AKR1B1 (aldo-keto reductase family 1 member B)
- RPL37A (ribosomal protein L37a)
- DYNLL1 (dynein light chain LC8-type 1)
- RSF1 (remodeling and spacing factor 1)
- TUBA1A (tubulin alpha 1a)
- S100A10 (S100 calcium binding protein A10)
- B2M (beta-2-microglobulin)
- RPL39 (ribosomal protein L39)
- CD63 (CD63 molecule)
- PLP1 (proteolipid protein 1)
- EIF1 (eukaryotic translation initiation factor 1)
- MPZ (myelin protein zero)
- LGALS1 (galectin 1)
- MYL6 (myosin light chain 6)
- RPL37 (ribosomal protein L37)
- SPARC (secreted protein acidic and cysteine rich)
- ZFP36 (ZFP36 zinc finger CCCH-type)
- TOMM7 (translocase of outer mitochondrial membrane 7)
- UBC (ubiquitin C)
- UBB (ubiquitin B)
- TMSB10 (thymosin beta 10)
- PMP2 (peripheral myelin protein 2)
- H3-5 (H3.5 histone)
- CALM2 (calmodulin 2)
